# CTB-55O6.12

Organism: Homo sapiens
Source: miEAA, NPInter precursor

microRNAs (3):
hsa-mir-148a, hsa-mir-150, hsa-mir-148b
